Organism: Homo sapiens
Source: Harmonizome dataset DisGeNET Gene-Phenotype Associations
Set type: phenotype
Association: gene-phenotype associations curated from genetic association studies
Measurement: genetic association by data aggregation from genome-wide association and other genetic association studies

Genes (9):
- ALK (ALK receptor tyrosine kinase)
- PTPN11 (protein tyrosine phosphatase non-receptor type 11)
- TP53 (tumor protein p53)
- KIF1B (kinesin family member 1B)
- MYCN (MYCN proto-oncogene, bHLH transcription factor)
- FGFR1 (fibroblast growth factor receptor 1)
- SMARCA4 (SWI/SNF related BAF chromatin remodeling complex subunit ATPase 4)
- MYC (MYC proto-oncogene, bHLH transcription factor)
- PIK3CA (phosphatidylinositol-4,5-bisphosphate 3-kinase catalytic subunit alpha)

Gene set: Neuroblastoma
A neuroblastic tumor characterized by the presence of neuroblastic cells, the absence of ganglion cells, and the absence of a prominent Schwannian stroma formation.. A common neoplasm of early childhood arising from neural crest cells in the sympathetic nervous system, and characterized by diverse clinical behavior, ranging from spontaneous remission to rapid metastatic progression and death. This tumor is the most common intraabdominal malignancy of childhood, but it may also arise from thorax, neck, or rarely occur in the central nervous system. Histologic features include uniform round cells with hyperchromatic nuclei arranged in nests and separated by fibrovascular septa. Neuroblastomas may be associated with the opsoclonus-myoclonus syndrome. (From DeVita et al., Cancer: Principles and Practice of Oncology, 5th ed, pp2099-2101; Curr Opin Oncol 1998 Jan;10(1):43-51)|A common neoplasm of early childhood arising from neural crest cells in the sympathetic nervous system, and characterized by diverse clinical behavior, ranging from spontaneous remission to rapid metastatic progression and death. This tumor is the most common intraabdominal malignancy of childhood, but it may also arise from thorax, neck, or rarely occur in the central nervous system. Histologic features include uniform round cells with hyperchromatic nuclei arranged in nests and separated by fibrovascular septa. Neuroblastomas may be associated with the opsoclonus-myoclonus syndrome (MeSH). (Experimental Factor Ontology, EFO_0000621)
Link: https://www.disgenet.org/browser/0/1/0/C1334953
